regulation of mitotic spindle organization
Candida albicans SC5314, Gene Ontology annotations

Any process that modulates the rate, frequency or extent of the assembly, arrangement of constituent parts, or disassembly of the microtubule spindle during a mitotic cell cycle.

Identifier: GO:0060236
Synonyms: regulation of mitotic spindle organisation
Parent terms: is a regulation of spindle organization
Regulates: regulates mitotic spindle organization
Child terms with annotated genes: regulation of mitotic spindle elongation (spindle phase three) (1); regulation of mitotic spindle assembly (1)
Aspect: biological process
Evidence codes: IEA electronic annotation; IMP mutant phenotype

Genes annotated directly (3):
- CDC24 (Rho family guanine nucleotide exchange factor): acts upstream of or within, IEA
- EIP1: acts upstream of or within, IMP PMID:31411946
- USO5 (Uso5p): acts upstream of or within, IMP PMID:26024903

Further genes annotated to more specific terms (2):
VIP1, CAALFM_C702780WA
